Transcription factor: ZNF628 (zinc finger protein 628)
Species: Homo sapiens
Database: ChEA3 tissue library, urinary
Content: genes co-expressed with the factor in samples of this tissue

Co-expressed genes (300):
MADCAM1 HES7 PPP1R26P4 ZNF324B SNHG32 AC005559.3 RP11-540D14.8 RP11-584P21.4 SCAND3 ETV2 RP11-54F2.1 CTC1 RP11-475E11.9 USP12PX C12orf57 C19orf48P AL358852.1 AD000671.6 RP11-493E3.2 TEX22 CTD-2554C21.1 CLDND2 RP11-262M14.2 REXO1L12P RP11-1099M24.8
AC004066.2 RFPL4AP1 PMS2P7 IGLVIV-65 CH17-39B16.2 AL022578.1 RPL12P39 U91328.2 Z95114.7 OR52J2P RFESD NMNAT1P5 RP11-49P4.7 PMS2P2 RP11-109L13.5 LA16C-306E5.1 ZSWIM2 RP4-808O4.2 GXYLT1P2 DIRC1 RP11-66N5.2 SPATS1 RPS3AP41 AC104389.2 ABCB5
FGF6 WRAP53 RP4-575N6.2 RP11-342F17.2 RP11-76E16.2 NPIPB7 TMC5 TCF3P1 ING1 RP11-257K9.8 CYLC1 AC037459.4 FCGR2A RP11-481H12.1 RP11-229P13.27 SCAF1 SAXO1 FAM221B HSPE1P5 RP11-24M17.5 ADAT3 RP3-468K18.7 MAGED4 CUL1P1 BPIFA3
CTD-2192J16.24 MTND2P16 RAC1P1 RP11-424C20.2 RP11-119H12.5 RP11-529A4.12 RP3-407E4.3 TRAV13-2 ZNF865 RP5-890O15.3 RP11-201K10.3 HOXD12 PAGE4 RBM14-RBM4 ANKRD34A PRR12 SETP5 LIN37 AC009517.2 ZNF787 SUMO2P17 NDUFS7 RP11-196G11.1 CBX3P9 PRR7
CTD-2006C1.13 C2CD4B DBP MTND4LP30 AC078899.3 REXO1 RP11-435I10.5 ZNF575 MAP1S ARHGDIA ARHGAP39 AP000857.2 CCNL1 MARK2P6 GOLGA6B DNAJB5P1 RPL21 RP11-701H24.9 OPALIN PAK4 CTD-3222D19.2 BRME1 FBRSL1 CTD-2560C21.1 CCNK
C19orf73 ZNF75A ZC3H4 SUGP1 MEPCE ZBED8 GPR62 MAPK7 C19orf67 H2BC6 CENPCP1 CIC MBD3 CYP11B2 RP11-490H24.5 TSC22D4 RP11-178C3.8 GRIN3B AC104389.1 C19orf44 TIGD5 TCF3 MAP3K10 SCRIB HTATSF1P1
UBAP2 GBP1P1 EEF1A1P33 IRF2BP1 ZNF574 CFAP77 AJM1 KNCN CYB5D2 H3C6 Z83313.1 FBRS PROCA1 UST RP11-236P24.1 RP11-345J4.3 CAPN15 FOXD1 DUS3L RP11-259P6.3 MRPL55 ARMC5 RAVER1 NACC1 CBARP
DOT1L FAM90A17 GMEB2 SART1 CTD-2105E13.6 LRFN3 CHERP CTD-2021A8.2 RPE65 KIF4B RFX1 TBL3 FASTK NPM1P14 WIZ TNRC18 SEPTIN7P9 MEX3B ZBTB17 ZNF282 ZNF784 SAMD1 CTU1 PRRC2A NOXO1
HES5 ZNF579 FBXL14 TPMTP1 CEP170B UBQLN4P1 P2RY11 FBXL19 TESK1 KLF16 TAF6L ZNF598 AC018892.9 CTD-2515H24.1 ZNF646 ZNF703 SIRT6 ABHD17A TRO FRAT1 DPP9 TPRN SETD1B NELFB C17orf67
RP11-565P22.6 INTS5 LRRC26 MEX3D HOXB1 PRCC PITPNM1 SH2B2 DPY19L2P3 DRD4 SBF1 MED25 AC011530.4 LNP1 KMT2B PPP6R1 FOXO3B PABPC1P12 STK11 TMEM253 SKI HYAL3 PKD1P6 AC129492.1 TMPRSS5
SETD1A HSPA8P8 CSNK1G2 INTS1 TMEM240 FIZ1 CHCHD2P6 TLNRD1 CASKIN1 HCFC1 SMIM45 GBX2 ABCD1 LMTK1 PRR18 DDX54 FOXO6 HMX1 GJC2 RBMX HSF1 RP11-618N24.1 MED26 ZC3H3 RP11-2C24.5
POLRMT HSPB3 SHF CTD-3148I10.9 AC004980.7 YY1 IGSF9B ATG4D AC003006.7 BICRA HSPBP1 NBPF17P ZNF565 AKT1S1 CC2D1A FOXB1 SLC25A1P3 F8A2 TUBBP1 APC2 AC002069.5 GNG13 TMEM201 ACTL10 RPL21P120
